Relations of Homo sapiens RSKR in curated interaction databases, through Pathway Commons

RSKR interacts with CANX (IntAct/BioGRID) [PMID 29568061]; MGAT5B (BioGRID) [PMID 32296183]; PSTPIP1 (IntAct) [PMID 17353931]; RNF208 (BioGRID) [PMID 31862882]; SUOX (IntAct/BioGRID) [PMID 32296183]; TLX3 (IntAct/BioGRID) [PMID 32296183]; TRAPPC12 (IntAct/BioGRID) [PMID 32296183]; VAC14 (IntAct/BioGRID) [PMID 32296183]; VENTX (IntAct/BioGRID) [PMID 32296183]; YTHDC1 (BioGRID) [PMID 34048709]; ZNF581 (IntAct/BioGRID) [PMID 32296183].